# pericentriolar material

Organism: Homo sapiens
Source: Harmonizome dataset COMPARTMENTS Text-mining Protein Localization Evidence Scores
Set type: cellular component
Association: protein-cellular component associations from automated text-mining of biomedical literature
Measurement: association by text-mining

A network of small fibers that surrounds the centrioles in cells; contains the microtubule nucleating activity of the centrosome. (Gene Ontology, GO_0000242)

Genes (84):
- PCNT (pericentrin)
- CEP152 (centrosomal protein 152)
- CNTLN (centlein)
- CPAP (centrosome assembly and centriole elongation protein)
- CEP192 (centrosomal protein 192)
- PLK4 (polo like kinase 4)
- CDK5RAP2 (CDK5 regulatory subunit associated protein 2)
- CNTROB (centrobin, centriole duplication and spindle assembly protein)
- NEDD1 (NEDD1 gamma-tubulin ring complex targeting factor)
- CCDC14 (coiled-coil domain containing 14)
- KIAA0753 (KIAA0753)
- PCM1 (pericentriolar material 1)
- DEUP1 (deuterosome assembly protein 1)
- PLK1 (polo like kinase 1)
- CEP295 (centrosomal protein 295)
- TUBE1 (tubulin epsilon 1)
- NEURL4 (neuralized E3 ubiquitin protein ligase 4)
- TUBGCP4 (tubulin gamma complex component 4)
- STARD9 (StAR related lipid transfer domain containing 9)
- SASS6 (SAS-6 centriolar assembly protein)
- ARHGEF10 (Rho guanine nucleotide exchange factor 10)
- CETN2 (centrin 2)
- STIL (STIL centriolar assembly protein)
- NIN (ninein)
- CEP135 (centrosomal protein 135)
- HOOK2 (hook microtubule tethering protein 2)
- BLOC1S2 (biogenesis of lysosomal organelles complex 1 subunit 2)
- NUMA1 (nuclear mitotic apparatus protein 1)
- KIZ (kizuna centrosomal protein)
- KIF24 (kinesin family member 24)
- SDCCAG8 (SHH signaling and ciliogenesis regulator SDCCAG8)
- CEP250 (centrosomal protein 250)
- HOOK3 (hook microtubule tethering protein 3)
- CEP63 (centrosomal protein 63)
- CEP57 (centrosomal protein 57)
- EVI5 (ecotropic viral integration site 5)
- HERC2 (HECT and RLD domain containing E3 ubiquitin protein ligase 2)
- NEK7 (NIMA related kinase 7)
- RAB11FIP1 (RAB11 family interacting protein 1)
- CCP110 (centriolar coiled-coil protein 110)
- SSX2IP (SSX family member 2 interacting protein)
- TUBA1A (tubulin alpha 1a)
- MKKS (MKKS centrosomal shuttling protein)
- BNIP2 (BCL2 interacting protein 2)
- CSNK1D (casein kinase 1 delta)
- FAH (fumarylacetoacetate hydrolase)
- GZMH (granzyme H)
- PLK2 (polo like kinase 2)
- GORASP2 (golgi reassembly stacking protein 2)
- FTCD (formimidoyltransferase cyclodeaminase)
- PIP5K1C (phosphatidylinositol-4-phosphate 5-kinase type 1 gamma)
- NEK6 (NIMA related kinase 6)
- ODF2 (outer dense fiber of sperm tails 2)
- PPP3R1 (protein phosphatase 3 regulatory subunit B, alpha)
- FERMT1 (FERM domain containing kindlin 1)
- CBARP (CACN subunit beta associated regulatory protein)
- ESPL1 (extra spindle pole bodies like 1, separase)
- GAK (cyclin G associated kinase)
- HMMR (hyaluronan mediated motility receptor)
- KIF3B (kinesin family member 3B)
- PRKAR2B (protein kinase cAMP-dependent type II regulatory subunit beta)
- CEP290 (centrosomal protein 290)
- RNASE1 (ribonuclease A family member 1, pancreatic)
- SRRM2 (serine/arginine repetitive matrix 2)
- KIF2C (kinesin family member 2C)
- CDK1 (cyclin dependent kinase 1)
- SUN1 (Sad1 and UNC84 domain containing 1)
- MYO5B (myosin VB)
- NUP62 (nucleoporin 62)
- PPP2CB (protein phosphatase 2 catalytic subunit beta)
- CELSR3 (cadherin EGF LAG seven-pass G-type receptor 3)
- NEK2 (NIMA related kinase 2)
- AKAP1 (A-kinase anchoring protein 1)
- MYO5A (myosin VA)
- CKAP5 (cytoskeleton associated protein 5)
- PPP4C (protein phosphatase 4 catalytic subunit)
- DCTN1 (dynactin subunit 1)
- TPX2 (TPX2 microtubule nucleation factor)
- RAB11A (RAB11A, member RAS oncogene family)
- PTPA (protein phosphatase 2 phosphatase activator)
- PKD2 (polycystin 2, transient receptor potential cation channel)
- CALM3 (calmodulin 3)
- CALM1 (calmodulin 1)
- CALM2 (calmodulin 2)
